Gene list: GNL3
Species: Homo sapiens
Database: Harmonizome dataset Pathway Commons Protein-Protein Interactions
Description: guanine nucleotide binding protein-like 3 (nucleolar). The protein encoded by this gene may interact with p53 and may be involved in tumorigenesis. The encoded protein also appears to be important for stem cell proliferation. This protein is found in both the nucleus and nucleolus. Three transcript variants encoding two different isoforms have been found for this gene. [provided by RefSeq, Nov 2010] (NCBI Entrez Gene Database, 26354)
Link: http://www.ncbi.nlm.nih.gov/gene/26354
Set type: interacting protein
Association: protein-protein associations from low-throughput or high-throughput protein-protein interaction data
Measurement: association by data aggregation

Genes (1299):
KRT6B, EIF3L, NOC3L, MRPS35, SMARCA4, MRPS17, PWP2, CALR, PELP1, RPL8, DDX1, H2BC3, HNRNPK, NOC2L, RCN2, THOC2, KRT6A, SNRPB2, MOGS, RPL4, FUS, NUDT21, KRI1, MRPS18B, EEF1D,
KRT78, DDX54, KRR1, PPM1G, TJP1, MTREX, WDR18, NOP53, DNAAF4, COPG2, NUP205, DHCR24, GEMIN2, LAD1, PHF5A, TOPAZ1, ANAPC5, LAMA5, YWHAQ, IKBKE, PWP1, AP2A1, H1-10, ACSM2B, RPL7A,
RPL37A, EIF3F, RING1, PUF60, H2BC13, KYAT3, EIF2S1, MCF2L, BAZ1A, S100A8, UNC45A, USP7, BCCIP, SRPRA, PSMC5, CSTB, ALB, GTPBP1, PRKAB2, KIF2A, STBD1, PKN2, SRSF1, MED24, ASAH1,
RTRAF, CPT1A, MRPS12, SNRPD1, CEP350, MLEC, S100A9, RBBP7, MRPS34, RBM34, RPS28, DIMT1, H2BC12L, AIFM1, PLK1, HNRNPH3, FUBP3, TRMT61A, PSMA6, SYK, UTP23, POLD1, TSLIG3B, EXOSC6, PRDX4,
HCFC2, POLR1G, EIF3A, BCAP31, GTF3C3, IGF2BP2, KRT14, PSIP1, NCOA7, XRN2, DDX3Y, RRP1, WRAP73, RPL10L, MAP1B, SEC23B, TCOF1, PRPH, RPL12, U2SURP, KCTD12, SNRPA, DST, KRT10, RPL34,
AKAP1, ESYT1, MYH9, DDX56, GTF3C2, PRMT5, EIF3C, TOX4, BCLAF1, LACTB, PTPN23, RBMX, SPTBN1, ABCF1, TUBB4B, PHC2, TCP1, RPS13, HNRNPA0, EPB41L1, UBA52, YBX1, RRS1, GIGYF1, GPC6,
RPS29, MRTO4, KRT73, ALKBH7, VMAC, STRAP, SUB1, LYZ, DHX57, ARG1, GYS1, RPL7, MED4, XRCC5, CGN, PGAM5, SF3B2, ACTR2, DNAJB11, CCT2, HCFC1, AURKB, USP39, PSMC6, CHTOP,
GEMIN5, DDX28, EPPK1, TRIM28, INTS14, DPY30, MRPL15, UNC80, ACTN3, RPS6KA6, BRD8, AP2M1, GNL3L, PSMB1, PSMA7, TSR2, RBM43, RPL17, DARS1, ATP5F1B, FBXO22, SDAD1, RARS1, KPNA2, MYH4,
MET, DUT, LRRC59, UBN1, RPL6, NOP14, NOP58, CNTRL, RPS6KA1, TUBB3, DDX41, NSUN2, NOA1, RBM25, CDC5L, RPL18A, NSMAF, GTPBP4, HSPA9, DYSF, SEC61B, UBC, EIF3M, DICER1, HSPE1,
PRDX3, RPL28, HSDL2, INTS13, FASN, SSRP1, MDH2, TERF1, MED27, MAPKAPK2, MAX, UTP3, COPB2, RANGAP1, SNRPD3, EIF3I, MDN1, RPL21, PPP2R5E, ASCC2, TPR, PRDX2, FLII, PPP2CB, RPL14,
PYCR3, ZNF326, CIAO1, SMTN, RMDN3, CCT7, MAPK14, MRPS5, FLG, CCT8, RACK1, PPL, ATAD3A, EMG1, TAF1, PKP3, ARSB, TOP2A, ECPAS, PIGK, EPB41L5, SNU13, RAN, SCYL2, GOLGB1,
ZNF512B, PSMD2, PIM1, COIL, DDX6, SGPL1, TSR1, TUBB1, MED17, HAT1, GOLGA2, CAPZB, DDX23, SUMO1, SF3B1, DYNC1I2, FLNA, EP400, EIF6, RCC2, RPL24, DNTTIP1, PCBP1, CCDC137, RRP15,
SPOUT1, WDR77, RBBP4, CDK2AP1, KRT9, MRPL45, BOP1, YBEY, RPS11, GANAB, TP53BP1, MYO3B, U2AF1, AGO1, EEF1B2, CDK1, PSTPIP1, HRNR, CPSF6, POLR2A, ZC3HAV1, TPI1, ESR2, PSME3, CWC15,
HSP90AA2P, GCC2, MRPS28, RPF2, VPS13D, RPA1, UBE2O, TANK, RPL38, SIPA1L2, CNN1, MAGT1, GNB1, CHD4, HSD17B10, SNRPA1, RPL11, HDAC6, RPS6, MELK, MYO1D, ANP32A, GPRC5A, ACOX1, LAMB1,
MSH6, COA6, POLDIP3, PKM, H2AC4, EEF1G, RNF149, CCNT1, TOGARAM1, RRBP1, DYNC1LI2, PSMA2, HMGB1, DYNC1LI1, ATG7, RBMXL2, MRPS15, RPS18, MRPS16, EEF1A1, SNRPG, BPTF, POM121, HNRNPL, SNRNP40,
POLR2E, PPA1, RPL15, TOP2B, RPL13A, HNRNPA1L2, ENO1, MYLK2, MRPL44, PSMD13, COPS5, DOT1L, PRKRA, RPS15, SLC25A6, GRWD1, YWHAE, CSTF3, SRSF4, GNB3, KRT6C, SIK2, CPSF2, DDX17, PNO1,
FARSB, DSP, H2BC7, SIN3A, WDFY3, SRSF6, FUBP1, ATP9A, HNRNPA1, UFL1, CCAR1, EZR, CBR3, MYH7B, RPS24, CHLSN, RBM3, IFI16, NOP9, SLC25A3, SRP9, TIAL1, EXOSC9, GSK3B, HDAC1,
H1-4, ESF1, SERPINB4, TMEM160, DLAT, NUP210, CDC16, AIMP1, RPL23A, ZNF638, RBM26, QARS, SCN1A, CDC42, ABCD3, GNL2, SPRR1B, SMN2, WBP2, CSNK2A1, WDR36, SLC1A3, CLTCL1, SEC24A, PUS1,
IDS, ACTBL2, IGF2BP3, BCAS2, TBK1, YTHDC2, USP10, PIK3R4, MYO1B, TUBA1C, CEP135, POF1B, MVP, TMEM109, SYNE1, RPL36A, LARS1, PRP4K, PRKAG2, GPC4, DNAJC10, ACOT8, RPS27L, HADHA, PSMD11,
YAE1, ACTC1, MRPS26, SF3B4, DCAF12L2, SLC7A6, EBNA1BP2, SRSF7, RCBTB1, RFC1, RAB3GAP2, LLPH, MYL6B, CLCF1, ALDH3A2, RPLP2, SSB, KEAP1, SEMG2, DNAJA1, SF3B3, DDX5, TIA1, GSK3A, ACTL6A,
IFRD1, RPS6KA3, AGO2, PPP1R3A, RPL29, ACTN1, ILF2, MRPL12, DNAJC13, DDRGK1, IFRD2, U2AF2, RFC2, DACT1, STAU2, EED, RPL31, SLC4A5, RPS7, SSR4, TTN, MRPS9, VPS41, RPL36AL, HSPA1L,
TOLLIP, HNRNPD, TECR, SACK1H, STK4, H1-1, THOC6, CAPRIN1, EXOSC3, NR2F6, PTBP1, KRT1, HNRNPC, RUVBL1, BRWD1, CCDC124, RPS8, KARS1, DHX15, CTNNB1, NRIP1, NXF1, PSMD3, AGBL1, ATG2A,
MYO6, IPO7, RPL23, WDR5, AZI2, FAR1, SSR1, SCML2, PSMC2, RPS20, CLASP2, HR, BAIAP2L1, CWC27, UBAP2L, STAU1, BAG4, ATG4B, EIF5A, HNRNPCL1, PES1, SEC24C, SMC1A, GPATCH4, KRT77,
ELAVL1, PRKCD, CALCOCO2, DNMT1, EIF3B, HSPB1, DDX24, NOLC1, RPS26, PFKP, TUBA4A, PLCD3, SYNGAP1, SUPT16H, HEBP1, CAVIN1, MRPS7, PPP1CA, CBX6, MED14, SRSF11, PBRM1, PRDX1, TBL2, RPS17,
HSPA5, TGM3, SLTM, ZC3H11A, RBM14, ZCCHC3, H1-5, GFAP, RBM17, FXR2, ILF3, RBM42, KRT18, KBTBD6, FGFBP1, SRSF3, PRKAB1, PAK1IP1, ZNF346, EIF5B, STAT3, SNRPC, GOLGA3, RPL27A, KHSRP,
KRT71, PHLDA3, SMARCA5, OAS3, HNF4A, G3BP2, KRT19, SERBP1, TARS2, NKRF, SRRM1, NEBL, RPN1, KRT24, ARPC2, SLK, HNRNPA2B1, LLGL1, RANBP2, HNRNPH1, H1-0, CCDC86, PFN1, CTTN, MRPS2,
PSMC1, NOC4L, SYNCRIP, PABPC4, ATP5F1A, EIF3K, ACACA, AKAP8, GLYR1, GCN1, TRA2A, PPP2R1B, RPS12, LUZP2, C8orf33, HNRNPA3, CCT6A, TNPO1, DAP3, ZSWIM9, DDX18, DOK6, TMED10, H2BC5, IARS1,
LARP4, NELFE, SMARCB1, BYSL, RO60, H2BC21, CHMP2A, RPS3A, CCT4, RPS19, SFPQ, NUDT16L1, S100A7, RNF2, CKB, ZFR, BCKDHA, SF3B5, PRRC2C, TUBB2A, HSPH1, HSP90B1, ZC3H4, SUMO2, IMMT,
TEX10, FASTKD2, EGFR, BICD1, EIF3G, SUMO3, COL8A1, H4C6, DBN1, KRT8, EEF2, MED23, SIK3, FAM120A, RAD50, SNRPE, PCBP2, PPP2R1A, EEA1, H3C2, HSPA8, NUAK1, YBX3, SHOC2, ANXA2,
ESR1, PABPC3, NACA, PTCD3, SRRM2, SURF4, GAR1, AKAP9, ZNF787, TNRC6B, PRKAA2, UBTF, FLG2, POLR1A, GABARAPL2, KRT13, DHX36, FIP1L1, PRKAA1, POP1, DNAJC9, NQO2, PABPC1L, EIF4G3, DYNLL1,
PDIA4, MCM5, DRG1, EIF4H, LRRC1, GRSF1, TNK1, NUP88, C1QBP, TRAP1, NOP2, UBB, HSP90AB1, XPO1, FMR1, ULK2, GNB2, MICU1, PRPF6, KIF20B, LARP4B, PTRH2, HARS2, COPA, DDX21,
RPL22, CNN3, UBR3, DDX20, CAT, MYH7, RPL35, FLCN, TF, MARK4, GSPT1, RPS9, RFC4, PRPF31, LGALS7B, SNRNP70, ULK3, LUC7L, MED16, HNRNPAB, RPL7L1, EEF1A2, SMNDC1, H3-4, ZNF33A,
PPP2R2B, COPE, KRT16, EWSR1, NAA38, HNRNPU, PURB, AHNAK, LTV1, MED13, ATP5F1D, DDX50, ATG3, AHDC1, EIF2AK2, GABARAP, PSMC3, ATP1A2, LGMN, PDHB, FAU, WNK4, TUBB, RPL13AP3, NIPSNAP1,
MICU2, ASPH, RPL32, FNIP1, HP1BP3, TEFM, TTC21B, EIF4G1, CAMK2G, SDHB, PURA, MTA2, SURF6, SLC3A2, TP53, EIF2S3, CAVIN3, CHCHD1, H1-3, COXFA4, SFN, TMED9, AP2B1, ZMYM4, CLTC,
INTS1, SF3A1, RSL1D1, TNK2, SIRT7, PRPF4, SMC3, PRKCI, VIM, SRPRB, SET, SMARCC2, NSD2, IMPDH2, PARP1, NUCLEOLIN, GSN, HPSE, CTSA, DDX27, RBM39, KRT7, RPL13, CCNA2, UTP14A,
RPL10, ATP5PB, APOB, TFRC, RPS21, RPL18, DDX39A, TMED2, MTDH, DLST, WDR62, INTS15, PLOD1, RPL26L1, RPS10, RPL3, RAD17, RRP12, CNP, CDK3, H2AZ2, TARBP2, GSTP1, HNRNPUL1, HSPA4,
UTRN, TFB2M, SPR, SRSF5, DKC1, MRPL48, DDX3X, RPS16, SQSTM1, RPS27, PPIA, DHX9, PSMD4, TRIP12, RPL26, TOP1, DNAH2, EXOSC5, RPL5, IPO5, EIF2A, SMC2, NUMA1, CSDE1, LSM2,
PDXK, SGO2, KANK2, SLC27A2, CDKN2A, DSC1, KRT15, CSE1L, PABPN1, NUDT1, RPLP1, TAF15, CTPS1, PPP2CA, RANBP6, COPB1, POLR1C, NCCRP1, KNL1, SDHA, PPRC1, NEK9, RUVBL2, PHB1, SND1,
ARFGEF2, CHM, H1-2, RPLP0, ELP4, MPG, SHROOM3, EFTUD2, FER, IGF2BP1, PHB2, NAP1L1, PSMA4, PRKCSH, MRPS23, ATP5F1C, KATNAL2, RRP1B, C18orf32, FBL, ME2, DDR1, HSPA6, NOP56, NEDD4,
RNPS1, EXOSC2, MAPK8, MARK1, CAMK1D, PKN1, TNIK, GAPDH, HNRNPDL, YTHDF2, DHX30, CBS, CIRBP, MRPS31, ANXA1, HEXIM1, DHX16, EIF3D, ZNF510, KCTD17, PRKCA, EIF4B, RPL10A, HSP90AA1, POLR1E,
LYAR, STK3, SRPK1, GAK, NBPF8, EXOSC1, CAND1, RBM19, SEC24B, KLB, EIF4A3, TUBA1B, MYL6, GEMIN4, KRT2, LGALS3BP, CHAF1A, KRT5, EXOSC10, MLLT1, POLR2B, ACTR3, SOX15, SLIRP, FTSJ3,
NOP10, MRPS21, HNRNPR, RPS23, NARS1, ACTB, EDC4, NOP16, NEFH, NIP7, ZC3H15, CPSF7, PDIA6, MKI67, SPTAN1, LAS1L, RPS2, TXN, SNRPD2, HACD3, MYH14, HSPA7, SERPINB12, EIF4A1, RPS15A,
PCBD1, STK33, RALY, SRPK2, ACTN4, SNRNP200, LAMB2, RPL3L, PPP1CC, SLC25A5, DEK, CAMK2D, RPS4X, HNRNPF, THEM6, MPHOSPH10, THRAP3, RTL9, PRKACA, POLR2I, GTF3C5, FARSA, FBXL13, AMPD1, MYBBP1A,
CAMKK2, DDB1, ANKFY1, STK10, KRT17, IMP3, NCOR2, HPRT1, MRPS14, MRE11, HSPD1, ESYT2, HSPA1B, GMPPA, RPS6KA4, ATP5PD, PPP2R5A, SRP14, MIDEAS, DDX47, KPNB1, PROSER2, DECR1, MYC, DLX4,
SART3, PSMD12, FLNC, NCAPD3, CUL3, AAK1, HDGF, VCP, DIDO1, RPL19, RDX, EIF3H, AIMP2, LUC7L3, MARS1, DSG1, CPSF1, FXR1, STK31, INTS10, DAZAP1, PSMD1, ZC3HAV1L, MRPL9, HNRNPM,
GOLGA4, LMNA, ATAD3B, PRKDC, KCNH2, MOV10, ERCC6L2, DYNC1H1, LONP1, PABPC5, NOM1, SSBP1, IQGAP1, RPN2, CCT5, HEATR4, TRMT112, YWHAG, NCOA3, DDOST, EPRS1, MPP2, SRSF2, MRPL41, H2BC12,
THBS1, PDPK1, PREPL, GLA, RPL27, EPS15L1, PRMT1, HLA-B, RPS5, TBKBP1, AHCY, RPS4Y1, PSMC4, CCT3, CUL1, NCBP1, GTF3C1, PLEC, BRIX1, MYO1C, TRIM24, MATR3, TRMT6, PIP, RIMS2,
LIMA1, G3BP1, MTFMT, RTCB, RPSA, RRP7A, AURKA, GNB4, RPS25, SON, KRT80, NAT10, ATP2A2, MAP3K11, RBM47, RPL35A, RPL30, PPP1R10, KRT75, HDAC2, PRPF3, YWHAZ, SENP3, H2AX, MYH13,
DCD, GTF3C4, MARK2, ALYREF, MIF, SEC23A, DHCR7, ACOT9, TUFM, AGRN, ZFP91, HSD17B4, ENO2, SREK1, ZNF33B, RNMT, EIF3E, PTK2B, XRCC6, BMP2K, EXOSC4, SMC4, DLGAP4, HNRNPH2, HTATSF1,
TMPO, ITGB4, KTN1, CAD, RBM15, GTF2I, PNPLA6, RFC5, JUP, HDLBP, BRI3BP, TFG, TBC1D15, RTCA, CKAP4, SRSF10, MTHFD1, MRPL40, RBM28, KHDRBS1, MED12, NPM1, MDM2, SNRPB, POLR2C,
CCDC106, TARDBP, SRPK3, DGAT2L7P, NONO, MARK3, SPTBN2, BMS1, ACAD11, RBM10, ASB2, PRH2, TIMM50, PABPC1, PRKCZ, PRKAG1, PRPF8, ZC3H18, MRPL18, MRM1, MRPS27, HADHB, HNRNPUL2, PSMB4, PUM3,
EMD, NIPSNAP2, NUP153, CTCF, KRT4, GTPBP10, RPS14, RPL36, PLRG1, PRPF19, ZNF622, SART1, MED1, POFUT2, CMSS1, FLNB, UPF1, POLRMT, MCM3, RPS3, MRPS22, LARP1, LRPPRC, PDCD11
